Organism: Mus musculus
Source: CellMarker 2.0
Tissue: Large intestine
Condition: Colorectal Cancer

Marker genes (3):
- CD44v6: experiment (PMID 33188184)
- Lgr5 (leucine rich repeat containing G protein coupled receptor 5): experiment (PMID 33188184)
- Ascl2 (achaete-scute family bHLH transcription factor 2): experiment (PMID 33188184)

Cell type: Stem cell, Large intestine, Colorectal Cancer
Cell Ontology: CL:0000034
Papers: IRF3 prevents colorectal tumorigenesis via inhibiting the nuclear translocation of β-catenin. Nature communications 2020 (PMID 33188184)
